# GO0050796 regulation of insulin secretion

Organism: Homo sapiens
Source: miEAA, miRWalk GO mature

microRNAs (89):
hsa-let-7b-5p, hsa-let-7e-5p, hsa-miR-1-3p, hsa-miR-103a-3p, hsa-miR-106b-5p, hsa-miR-10a-5p, hsa-miR-10b-5p, hsa-miR-122-5p, hsa-miR-1226-3p, hsa-miR-124-3p, hsa-miR-125b-5p, hsa-miR-1260b, hsa-miR-1262, hsa-miR-128-3p, hsa-miR-1296-5p, hsa-miR-133a-3p, hsa-miR-148b-3p, hsa-miR-149-5p, hsa-miR-155-5p, hsa-miR-15a-5p, hsa-miR-15b-5p, hsa-miR-16-5p, hsa-miR-17-3p, hsa-miR-17-5p, hsa-miR-18a-3p,
hsa-miR-192-5p, hsa-miR-193b-3p, hsa-miR-196b-5p, hsa-miR-197-3p, hsa-miR-19a-3p, hsa-miR-19b-3p, hsa-miR-203a-3p, hsa-miR-204-5p, hsa-miR-21-5p, hsa-miR-215-5p, hsa-miR-22-3p, hsa-miR-23b-3p, hsa-miR-24-2-5p, hsa-miR-24-3p, hsa-miR-25-3p, hsa-miR-26a-5p, hsa-miR-26b-5p, hsa-miR-27b-3p, hsa-miR-296-3p, hsa-miR-29b-3p, hsa-miR-30a-5p, hsa-miR-3198, hsa-miR-32-5p, hsa-miR-320a-3p, hsa-miR-320b,
hsa-miR-324-3p, hsa-miR-324-5p, hsa-miR-331-3p, hsa-miR-335-5p, hsa-miR-337-3p, hsa-miR-340-5p, hsa-miR-342-3p, hsa-miR-34a-5p, hsa-miR-34b-5p, hsa-miR-34c-5p, hsa-miR-361-5p, hsa-miR-365a-3p, hsa-miR-370-3p, hsa-miR-375-3p, hsa-miR-378a-3p, hsa-miR-409-3p, hsa-miR-421, hsa-miR-423-3p, hsa-miR-424-5p, hsa-miR-449a, hsa-miR-484, hsa-miR-505-3p, hsa-miR-518b, hsa-miR-590-3p, hsa-miR-615-3p,
hsa-miR-629-5p, hsa-miR-744-5p, hsa-miR-765, hsa-miR-766-3p, hsa-miR-769-3p, hsa-miR-877-3p, hsa-miR-877-5p, hsa-miR-9-5p, hsa-miR-92a-3p, hsa-miR-92b-3p, hsa-miR-93-5p, hsa-miR-935, hsa-miR-96-5p, hsa-miR-98-5p
